# positive regulation of attachment of spindle microtubules to kinetochore

Organism: Schizosaccharomyces pombe
Source: Gene Ontology annotations
Aspect: biological process
Evidence codes: IBA biological aspect of ancestor

Any process that activates or increases the frequency, rate or extent of the attachment of spindle microtubules to the kinetochore.

Genes annotated directly (2):
- dad1 (DASH complex subunit Dad1): involved in, IBA
- dad3 (DASH complex subunit Dad3): involved in, IBA

Further genes annotated to more specific terms (8):
pdk1, wee1, ark1, cdc13, clp1, cdc2, dis2, plo1

Identifier: GO:0051987
Synonyms: up regulation of attachment of spindle microtubules to kinetochore; up-regulation of attachment of spindle microtubules to kinetochore; upregulation of attachment of spindle microtubules to kinetochore
Parent terms: is a positive regulation of chromosome segregation; is a regulation of attachment of spindle microtubules to kinetochore
Regulates: positively regulates attachment of spindle microtubules to kinetochore
Child terms with annotated genes: positive regulation of attachment of mitotic spindle microtubules to kinetochore (8)
